ZNF605 (zinc finger protein 605)
Homo sapiens, ChEA3 tissue library, breast

Content: genes co-expressed with the factor in samples of this tissue

Co-expressed genes (300):
ZNF793, ZNF829, SLC4A5, MAPKAPK5, ZNF891, CA5A, ZNF345, TCEANC2, ZNF506, ZNF556, RP11-307A17.2, C2orf81, KLRD1, ZNF383, DCDC1, ZNF154, GTF2IRD2, RPS6KA5, DRAXIN, RP11-111M22.2, ZFP14, RILPL1, ZNF665, C5AR2, GABPB2,
DNAL1, SLC25A16, PSPN, LRRC57, ZNF713, SIGLEC8, DAPK2, ZNF483, ACBD7, WDR31, SCAI, SLC35E3, ZNF347, CYB5R5, CORIN, MORN3, CYP3A5, ZNF562, ZNF445, ZNF677, ZNF674, ZNF667, OLA1P3, CACNB4, PLCXD1,
TMEM236, GALR1, RASEF, ZNF283, TMEM67, PCDHGA6, TVP23C, ZNF850, PPP5D1P, RP11-169L17.3, ZNF549, RILPL2, ZNF8, DNAAF1, ZNF570, ZNF554, MPV17L, ZNF844, MCF2L2, GPR82, CHST12, ARL17B, SAG, C2CD3, MTRFR,
MTO1, TCF23, CFLAR, CNKSR3, CHST6, LRIG2, RAD51D, MANSC1, EFCAB11, ACOT11, LYRM7, SPEF2, THAP6, SERPINA10, RP11-809N15.3, TCTN1, ZNF774, CCDC125, AGO3, OR7D2, ZNF321P, DDX25, RNF125, DACT3, ZNF225,
IDO2, NPHP3, C2orf92, STMND1, GTF2IP7, FAM153B, XPNPEP3, TMEM116, LINC02210, RP11-58E21.1, NANOG, CCDC30, ZKSCAN3, MYOZ3, WDR93, RP11-266I3.1, HYKK, ATP6V0A2, RP5-1000K24.2, CFAP221, TMEM266, ZNF396, ZNF766, METTL2B, ZNF765,
ANKLE1, DPY19L2P2, SEC14L6, ASPA, HINFP, NPHP1, LRRC34, HAP1, SMG1P7, FGF13, ZNF471, TSPAN10, NMNAT1, AC156455.2, AICDA, AP4S1, FRMPD1, SLC15A1, NPAP1, YIPF4, MPLKIP, ZNF419, ZNF439, NPFFR1, FCRL2,
ATP1A4, ZNF519, CSPG4P12, GK5, SULT1C5P, ABHD1, TOGARAM2, TNNT2, NOS1, SLC36A2, SLFN12L, UNC80, RP3-499B10.3, ALG11, ZNF264, RP11-10O17.1, LRRD1, CATSPER2, CCDC144CP, MTND4P30, PKD1L2, SCML4, BNIP3P28, ZBTB25, INTU,
TBC1D32, KIR3DX1, RP11-444E17.6, AP006285.1, AP006285.2, TMEM192, RP11-455G16.1, ODF2L, TCAF2, TRMT9B, FAM221A, BEST1, IGHVII-30-43, RP11-308D16.2, ATP6AP1L, HELB, CCDC144A, CHRNA7, AC008132.13, ASB3, ZNF585A, ZNF670-ZNF695, BCLAF3, SLC7A14, TMEM212,
ZNF675, SLC52A1, PCDHA4, CCL16, ZNF716, CATSPERG, SULT1B1, NOPCHAP1, GSTO2, SCN3B, ZNF568, SLC51A, SLC27A5, METTL21A, ADCY2, FAM47E, TYRO3, NME6, CRYBB2P1, RSPH3, UNC13C, FBXL2, CECR7, ZNF440, TSLIG3C,
WTIP, RP11-346I3.2, CTD-2521M24.4, HYDIN, ZNF566, LRCH3, ORAI2, C8orf34, LHFPL5, GPALPP1, ZNF546, GEMIN6, LRRC74B, ESYT3, FAM227A, POLR1HASP, CAMK2A, LRRC36, IL12RB1, CHFR, MSH5, RPAP2, CFAP92, RPL32P3, SLC24A4,
MORC4, HRH4, CCDC122, MS4A10, CRPPA, GSG1, LRRC19, BCL2L14, CCDC158, NIBAN3, RDH16, PRND, RP11-153M7.3, TYW5, LRRC2, ZNF611, MIPOL1, PAAF1, TLCD3B, AGBL1, WDPCP, HOOK3, HSP90AB7P, NLRP12, AP005901.1,
FRK, IZUMO1, ABHD18, ZNF500, SMIM31, ZNF429, ATXN3, MYH7B, RP11-231P20.2, INO80C, ABRAXAS1, SNX29P2, MEIOC, AC007040.11, C4orf36, ZNF37A, ZNF382, LPO, COL28A1, PATE4, ZNF430, ACTG1P9, TRMT10B, ZNF726, RP11-2I17.1
